# Tryptophan Metabolism

Organism: Rattus norvegicus
Source: SMPDB, Enrichment Map gene sets
Note: members projected from human orthologs

Genes (17):
- Ddc (dopa decarboxylase)
- Cat (catalase)
- Wars1 (tryptophanyl-tRNA synthetase 1)
- Aldh2 (aldehyde dehydrogenase 2 family member)
- Inmt (indolethylamine N-methyltransferase)
- Ido1 (indoleamine 2,3-dioxygenase 1)
- Asmt (acetylserotonin O-methyltransferase)
- Cyp1a1 (cytochrome P450, family 1, subfamily a, polypeptide 1)
- Wars2 (tryptophanyl tRNA synthetase 2 (mitochondrial))
- Kynu (kynureninase)
- Kmo (kynurenine 3-monooxygenase)
- Aadat (aminoadipate aminotransferase)
- Aanat (aralkylamine N-acetyltransferase)
- Tdo2 (tryptophan 2,3-dioxygenase)
- Acmsd (aminocarboxymuconate semialdehyde decarboxylase)
- Haao (3-hydroxyanthranilate 3,4-dioxygenase)
- Tph1 (tryptophan hydroxylase 1)

Identifier: SMP0000063
